Disease: hereditary spastic paraplegia 82
Species: Mus musculus
Database: Alliance of Genome Resources disease annotations
Description: A hereditary spastic paraplegia characterized by onset in infancy of global developmental delay, significant motor impairment, and progressive spasticity mainly affecting the lower limbs that has material basis in homozygous or compound heterozygous mutation in the PCYT2 gene on chromosome 17q25.3.
Identifier: DOID:0112343
Synonyms: spastic paraplegia 82 autosomal recessive; SPG82
Parent terms: is a autosomal recessive disease; is a hereditary spastic paraplegia
Evidence codes: IEA electronic annotation

Associated genes (1):
- Pcyt2 (phosphate cytidylyltransferase 2, ethanolamine): implicated via orthology, IEA based on PCYT2 (Hsa)
